purpura
Mus musculus, Alliance of Genome Resources disease annotations

Purplish or brownish red discoloration, easily visible through the epidermis, caused by hemorrhage into the tissues. When the size of the discolorization is >2-3 cm it is generally called Ecchymoses (ECCHYMOSIS).

Identifier: DOID:3326
Synonyms: petechiae; purpuras; purpuric disorder
Parent terms: is a blood coagulation disease; is a hemorrhagic disease; is a Skin Manifestations; is a Hemorrhage
Child terms with annotated genes: IgA vasculitis (16); Thrombocytopenic Purpura (30)
Evidence codes: IEA electronic annotation

Associated genes (1):
- Il13 (interleukin 13): implicated via orthology, IEA based on IL13 (Hsa)

Further genes annotated to more specific terms (43):
- Ace (angiotensin I converting enzyme)
- Adamts13 (ADAM metallopeptidase with thrombospondin type 1 motif 13)
- Agt (angiotensinogen)
- Alb (albumin)
- Ccl12 (C-C motif chemokine ligand 12)
- Ccl2 (C-C motif chemokine ligand 2)
- Cd36 (CD36 molecule)
- Cd40 (CD40 antigen)
- Cd40lg (CD40 ligand)
- Cd86 (CD86 antigen)
- Dnmt3a (DNA methyltransferase 3A)
- Dnmt3b (DNA methyltransferase 3B)
- Fas (Fas cell surface death receptor)
- Fcgr2b (Fc receptor, IgG, low affinity IIb)
- Fcgr3 (Fc receptor, IgG, low affinity III)
- Fcgr4 (Fc receptor, IgG, low affinity IV)
- H2-Aa (histocompatibility 2, class II antigen A, alpha)
- H2-Ab1 (histocompatibility 2, class II antigen A, beta 1)
- H2-Eb1 (histocompatibility 2, class II antigen E beta)
- H2-Eb2 (histocompatibility 2, class II antigen E beta2)
- Hmox1 (heme oxygenase 1)
- Igf1 (insulin-like growth factor 1)
- Il10 (interleukin 10)
- Il18 (interleukin 18)
- Il1a (interleukin 1 alpha)
- Il1rn (interleukin 1 receptor antagonist)
- Il2 (interleukin 2)
- Il27 (interleukin 27)
- Il4 (interleukin 4)
- Il5 (interleukin 5)
- Itgb3 (integrin beta 3)
- Kng1 (kininogen 1)
- Kng2 (kininogen 2)
- Mefv (Mediterranean fever)
- Mir130a (microRNA 130a)
- Mir409 (microRNA 409)
- Plat (plasminogen activator, tissue)
- Pon1 (paraoxonase 1)
- Proc (protein C)
- Ptpn22 (protein tyrosine phosphatase, non-receptor type 22 (lymphoid))
- Tfpi (tissue factor pathway inhibitor)
- Tgfb1 (transforming growth factor, beta 1)
- Vwf (Von Willebrand factor)
